thyroid cancer
Mus musculus, Rat Genome Database disease ontology annotations

An endocrine gland cancer located in the thyroid gland located in the neck below the thyroid cartilage.

Identifier: DOID:1781
Synonyms: cancer of the thyroid; cancer of thyroid; malignant neoplasm of thyroid gland; malignant tumour of thyroid gland; thyroid cancers; thyroid gland cancer
Parent terms: is a endocrine gland cancer; is a Thyroid Neoplasms
Child terms with annotated genes: thyroid gland carcinoma (8316); Follicular Thyroid Cancer (9)
Further genes annotated only to more specific terms: 8315
Evidence codes: IEP expression pattern; ISO sequence orthology

Genes annotated directly (5):
- Cdh16 (cadherin 16): ISO PMID:22028439
- Mapk1 (mitogen-activated protein kinase 1): disease progression, ISO PMID:28992617
- Mir21a (microRNA 21a): ameliorates, ISO PMID:20956945
- Mre11a (MRE11A homolog A, double strand break repair nuclease): ISO from ClinVar PMID:16199547
- Myc (Myc proto-oncogene, bHLH transcription factor): IEP PMID:25246276
